Organism: Homo sapiens
Source: Harmonizome dataset Pathway Commons Protein-Protein Interactions
Set type: interacting protein
Association: protein-protein associations from low-throughput or high-throughput protein-protein interaction data
Measurement: association by data aggregation

Genes (92):
ACOT11, APOE, ATP6V0D2, BDH2, BOLA2, BTF3L4, CACNA1A, CLU, COA1, COA3, COPG2, COX4I1, COX5A, COX6A2, COX6C, COXFA4, DIAPH1, DMAC2L, EEF1B2, EIF2B3, EIF4A3, EIF5B, GADD45GIP1, GFER, H1-0,
HIKESHI, KIFBP, MAX, MDP1, MIEN1, MMGT1, MRPL22, MRPL23, MTIF3, MTRES1, MYO18A, NDUFA10, NDUFA11, NDUFA12, NDUFA13, NDUFA2, NDUFA5, NDUFA6, NDUFA7, NDUFA8, NDUFA9, NDUFB10, NDUFB11, NDUFB3, NDUFB4,
NDUFB5, NDUFB7, NDUFB9, NDUFC2, NDUFS1, NDUFS2, NDUFS3, NDUFS4, NDUFS5, NDUFS6, NDUFS7, NDUFS8, NDUFV1, NDUFV2, NDUFV3, NRDC, NT5C, OXR1, PARP4, PAXX, PFN2, PIM2, PRMT1, RABGGTB, RPS15,
SAMM50, SLC25A3, SLC25A6, SNCA, SUGT1, SULT1A2, SURF1, TAF1, TIMM21, TIMM23, TIMM50, TSLIG1, UBC, UFM1, UQCRB, UQCRFS1, ZAP70

Set: NDUFB8
NADH dehydrogenase (ubiquinone) 1 beta subcomplex, 8, 19kDa.  (NCBI Entrez Gene Database, 4714)
Link: http://www.ncbi.nlm.nih.gov/gene/4714
